Organism: Canis lupus familiaris
Source: Gene Ontology annotations
Aspect: biological process
Evidence codes: IBA biological aspect of ancestor; IEA electronic annotation

Genes annotated directly (1):
- PAX1 (paired box 1): involved in, IBA

Genes annotated directly: involved in, IEA (4):
- AKIRIN2 (akirin 2)
- CAMSAP3 (calmodulin regulated spectrin associated protein family member 3)
- SCEL (sciellin)
- UBR3 (ubiquitin protein ligase E3 component n-recognin 3)

Further genes annotated to more specific terms (132):
CASP8, ZNF404, DLX5, EDNRA, NOG, ARL13B, BMP7, LUZP1, HEY2, OXTR, DYNC2I1, GRHL3, FGFR2, TFAP2C, ZFP3, TCOF1, PHACTR4, LHX1, GCM1, LRP6, DVL1, TGFB1, ISL1, HOXC4, CTNNB1,
HOXA4, GATA3, HDAC3, PKD2, HOXB3, SOX15, BMPR1A, CRB2, HOPX, KBTBD8, HAND1, E2F7, FOXB1, HOXD9, TWIST1, NIPBL, COBL, FOXI3, BRCA1, PDGFRA, GSC, FOXF1, CNOT1, WNT5A, RIPPLY3,
SULF1, ALX1, FOXC2, BMPR2, MESP1, ZPR1, HOXA2, HOXC5, HORMAD1, ZP3, HAND2, COL1A1, NOLC1, TBX18, DLX4, TAF10, TRIM71, TBX2, HOXD4, UCMA, SOX9, TRIP6, DSCAML1, ATP6AP2, NKX3-1,
MARCKS, WNT11, DLX2, HOXB4, SOX11, TGFBR2, MTHFD1L, HOXA3, BMP4, PCSK5, XYLT1, A0A8I3NZU7, EDN1, HOXA9, RALA, A0A8I3RV69, HOXD3, BCL10, MESP2, CHRD, CHD7, VPS54, PRICKLE1, EIF4A3, LOC609612,
SRF, HOXA1, CUL4A, VASP, HINFP, CNOT3, DSP, ADAM10, OSR1, TBXT, PEF1, HOXB9, SEMA4C, ATF2, GRHL2, TFEB, SULF2, PLK4, E2F8, HOXC11, IFITM5, CELSR1, DLX6, DLX1, SEMA3C,
FURIN, PDGFB, TMEM107, TGFB2, SIX4, DACT1, DLX3

GO term: embryo development ending in birth or egg hatching
The process whose specific outcome is the progression of an embryo over time, from zygote formation until the end of the embryonic life stage. The end of the embryonic life stage is organism-specific and may be somewhat arbitrary; for mammals it is usually considered to be birth, for insects the hatching of the first instar larva from the eggshell.
Identifier: GO:0009792
Parent terms: is a embryo development; is a animal gross anatomical part developmental process
Child terms with annotated genes: chordate embryonic development (131); fetal process involved in parturition (1)
